Organism: Homo sapiens
Source: Harmonizome dataset PID Pathways
Set type: pathway
Association: protein-pathway associations from curated pathways
Measurement: association by literature curation

Genes (61):
- RELA (RELA proto-oncogene, NF-kB subunit)
- STAT5A (signal transducer and activator of transcription 5A)
- SOCS1 (suppressor of cytokine signaling 1)
- IL12RB1 (interleukin 12 receptor subunit beta 1)
- CD4 (CD4 molecule)
- LCK (LCK proto-oncogene, Src family tyrosine kinase)
- MTOR (mechanistic target of rapamycin kinase)
- FOS (Fos proto-oncogene, AP-1 transcription factor subunit)
- CCR5 (C-C motif chemokine receptor 5)
- CD247 (CD247 molecule)
- ATF2 (activating transcription factor 2)
- GADD45G (growth arrest and DNA damage inducible gamma)
- FASLG (Fas ligand)
- IL18 (interleukin 18)
- IL4 (interleukin 4)
- MAPK14 (mitogen-activated protein kinase 14)
- MAP2K6 (mitogen-activated protein kinase kinase 6)
- GADD45B (growth arrest and DNA damage inducible beta)
- MAP2K3 (mitogen-activated protein kinase kinase 3)
- STAT3 (signal transducer and activator of transcription 3)
- PPP3CB (protein phosphatase 3 catalytic subunit beta)
- IL12RB2 (interleukin 12 receptor subunit beta 2)
- IL2 (interleukin 2)
- CD3D (CD3 delta subunit of T-cell receptor complex)
- NOS2 (nitric oxide synthase 2)
- CCL3 (C-C motif chemokine ligand 3)
- IL1R1 (interleukin 1 receptor type 1)
- PPP3R1 (protein phosphatase 3 regulatory subunit B, alpha)
- STAT6 (signal transducer and activator of transcription 6)
- RIPK2 (receptor interacting serine/threonine kinase 2)
- IL12B (interleukin 12B)
- STAT1 (signal transducer and activator of transcription 1)
- SPHK2 (sphingosine kinase 2)
- HLA-A (major histocompatibility complex, class I, A)
- CD3E (CD3 epsilon subunit of T-cell receptor complex)
- CD8A (CD8 subunit alpha)
- RELB (RELB proto-oncogene, NF-kB subunit)
- STAT4 (signal transducer and activator of transcription 4)
- IL18RAP (interleukin 18 receptor accessory protein)
- IL12A (interleukin 12A)
- IL1B (interleukin 1 beta)
- NFKB1 (nuclear factor kappa B subunit 1)
- TBX21 (T-box transcription factor 21)
- GZMA (granzyme A)
- GZMB (granzyme B)
- RAB7A (RAB7A, member RAS oncogene family)
- B2M (beta-2-microglobulin)
- TYK2 (tyrosine kinase 2)
- IL2RG (interleukin 2 receptor subunit gamma)
- IL18R1 (interleukin 18 receptor 1)
- PPP3CA (protein phosphatase 3 catalytic subunit alpha)
- IL2RA (interleukin 2 receptor subunit alpha)
- EOMES (eomesodermin)
- CD3G (CD3 gamma subunit of T-cell receptor complex)
- IFNG (interferon gamma)
- CD8B (CD8 subunit beta)
- IL2RB (interleukin 2 receptor subunit beta)
- JAK2 (Janus kinase 2)
- HLX (H2.0 like homeobox)
- NFKB2 (nuclear factor kappa B subunit 2)
- HLA-DRA (major histocompatibility complex, class II, DR alpha)

Gene set: IL12-mediated signaling events
Link: http://public.ndexbio.org/#/network/7acdea19-6193-11e5-8ac5-06603eb7f303
